# TRAPPC4

Organism: Homo sapiens
Source: miEAA, miRTarBase mature

microRNAs (8):
- hsa-miR-6884-3p
- hsa-miR-4691-3p
- hsa-miR-4698
- hsa-miR-1206
- hsa-miR-6853-3p
- hsa-miR-3977
- hsa-miR-8063
- hsa-miR-6847-3p
